# Unclassified deaminases (DEA-U)

Organism: Drosophila melanogaster
Source: FlyBase gene groups

Members (5):
- AMPdeam (AMP deaminase)
- CG6951 (uncharacterized protein)
- DhpD (Dihydropterin deaminase)
- Oscillin (oscillin)
- UK114 (UK114)

Identifier: FBgg0001333
Parent terms: subgroup of Deaminases (DEAM)
